Gene set: Phenylbutyrates
Species: Homo sapiens
Database: Harmonizome dataset CTD Gene-Chemical Interactions
Link: http://ctdbase.org/detail.go?type=chem&acc=D010654
Set type: chemical
Association: gene-chemical associations by manual literature curation
Measurement: association by literature curation

Genes (31):
HDAC1 MAPK8 RELA GATA6 ANPEP DDIT3 INSIG1 SCN2A EIF2S1 SCN5A SREBF1 ATF3 GNL3 NOTCH1 CYCS HCN4 KIT MYH6 IFNG HSPA5 CDKN1A ABCB1 NKX2-5 JAG1 ITGAM
NUMB GATA4 KDR EIF2AK3 ACTA2 ITGAL
